negative regulation of serine-type endopeptidase activity
Homo sapiens, Gene Ontology annotations

Any process that stops, prevents or reduces the frequency, rate or extent of serine-type endopeptidase activity.

Identifier: GO:1900004
Parent terms: is a negative regulation of endopeptidase activity; is a regulation of serine-type endopeptidase activity; is a negative regulation of serine-type peptidase activity
Aspect: biological process
Evidence codes: IDA direct assay

Genes annotated directly (1):
- CR1 (complement C3b/C4b receptor 1 (Knops blood group)): involved in, IDA PMID:6910481
